Set: PMC5962057 F1
Species: Homo sapiens
Database: Enrichr library PFOCR Pathways 2023
Study: PMC5962057
Set type: genes read from a pathway figure of a published paper
Resource: https://pfocr.wikipathways.org/

Genes (10):
- C3 (complement C3)
- RPE (ribulose-5-phosphate-3-epimerase)
- CFI (complement factor I)
- C6 (complement C6)
- TCN1 (transcobalamin 1)
- C7 (complement C7)
- C5 (complement C5)
- C9 (complement C9)
- CFB (complement factor B)
- IL1B (interleukin 1 beta)
